# Traumatic Intracranial Hemorrhage

Organism: Rattus norvegicus
Source: Rat Genome Database disease ontology annotations
Evidence codes: ISO sequence orthology

Bleeding within the SKULL induced by penetrating and nonpenetrating traumatic injuries, including hemorrhages into the tissues of CEREBRUM; BRAIN STEM; and CEREBELLUM; as well as into the epidural, subdural and subarachnoid spaces of the MENINGES.

Genes annotated directly (1):
- F7 (coagulation factor VII): ISO from CTD PMID:20370756

Further genes annotated to more specific terms (10):
- Abcc8 (ATP binding cassette subfamily C member 8)
- Gp6 (glycoprotein 6)
- Sptlc1 (serine palmitoyltransferase, long chain base subunit 1)
- Kcnn4 (potassium calcium-activated channel subfamily N member 4)
- Trpm4 (transient receptor potential cation channel, subfamily M, member 4)
- Pura (purine rich element binding protein A)
- Plat (plasminogen activator, tissue type)
- Mdm2 (MDM2 proto-oncogene)
- Zeb2 (zinc finger E-box binding homeobox 2)
- Epo (erythropoietin)

Identifier: DOID:9008598
Synonyms: Traumatic Intracranial Hematoma; Traumatic Intracranial Hematomas; Traumatic Intracranial Hemorrhages
Parent terms: is a Intracranial Hemorrhages; is a Craniocerebral Trauma
Child terms with annotated genes: Subdural Hematoma (10); Traumatic Subarachnoid Hemorrhage (1)
